GO term: regulation of innate immune response
Species: Rattus norvegicus
Database: Gene Ontology annotations
Description: Any process that modulates the frequency, rate or extent of the innate immune response, the organism's first line of defense against infection.
Identifier: GO:0045088
Parent terms: is a regulation of response to biotic stimulus; is a regulation of defense response; is a regulation of response to external stimulus; is a regulation of immune response
Regulates: regulates innate immune response
Child terms with annotated genes: regulation of complement activation, lectin pathway (2); regulation of natural killer cell mediated immunity (72); regulation of complement activation, alternative pathway (7); positive regulation of innate immune response (339); negative regulation of innate immune response (101); regulation of respiratory burst involved in inflammatory response (7); regulation of response to type II interferon (13); regulation of type I interferon-mediated signaling pathway (43); regulation of pattern recognition receptor signaling pathway (224); regulation of antifungal innate immune response (5)
Aspect: biological process
Further genes annotated only to more specific terms: 505
Evidence codes: IBA biological aspect of ancestor; IEA electronic annotation; ISO sequence orthology; ISS sequence or structural similarity

Genes annotated directly (10):
- Samhd1 (SAM and HD domain containing deoxynucleoside triphosphate triphosphohydrolase 1): involved in, IBA; IEA; ISO
- Casp8 (caspase 8): involved in, ISS; ISO
- Cd300a (Cd300a molecule): involved in, IBA
- Nfe2l2 (NFE2 like bZIP transcription factor 2): involved in, ISS; IEA; ISO
- Rnf135 (ring finger protein 135): involved in, ISS; IBA; ISO
- Trex1 (three prime repair exonuclease 1): acts upstream of or within, ISO
- Fgr (FGR proto-oncogene, Src family tyrosine kinase): involved in, ISS; ISO
- Myo1f (myosin IF): acts upstream of or within, ISO | involved in, ISO
- Dusp10 (dual specificity phosphatase 10): acts upstream of or within, ISO
- Cd300c2l1 (CD300C molecule 2 like 1): involved in, IBA

Genes annotated directly: involved in, IEA (5):
- Nlrc3 (NLR family, CARD domain containing 3)
- Aim2 (absent in melanoma 2)
- Znfx1 (zinc finger, NFX1-type containing 1)
- Tirap (TIR domain containing adaptor protein)
- Irak3 (interleukin-1 receptor-associated kinase 3)

Genes annotated directly: involved in, IEA; ISO (4):
Appl2, Dhx58, N4bp1, Serpinb1a

Genes annotated directly: involved in, ISO (6):
Apoe, Appl1, Lrp8, Rhot1, Tkfc, Trem2
